Gene set: posterior oblique muscle(WBbt:0005823)
Species: Caenorhabditis elegans
Database: WormEnrichr library Anatomic Associations WormBase 2018
Set type: genes associated with an anatomical structure

Genes (9):
- egl-5 (Homeobox protein egl-5)
- etr-1 (RRM domain-containing protein)
- gsa-1 (Guanine nucleotide-binding protein G(s) subunit alpha)
- itr-1 (Inositol 1,4,5-trisphosphate receptor itr-1)
- lev-11 (Levamisole resistant protein 11;Tropomyosin;Tropomyosin isoforms a/b/d/f;Tropomyosin isoforms c/e)
- plx-1 (Sema domain-containing protein)
- smp-1 (Sema domain-containing protein;Semaphorin-1A)
- tni-3 (Troponin I 3)
- unc-45 (UNC-45/Cro1/She4 central domain-containing protein)
